Organism: Homo sapiens
Source: Harmonizome dataset GO Biological Process Annotations 2015
Set type: biological process

Genes (86):
ACTR5, AQP1, ATR, AURKB, BAK1, BAX, CASP9, CDC25A, CDKN1A, CERS1, CHEK1, CNGA1, CNGB1, CRIP1, CRY1, CRY2, CUL4B, DDB1, DDB2, DDIAS, FNTA, GNAT1, GNB1, GNB5, GNGT1,
GRK1, GUCA1A, GUCA1B, GUCA1C, GUCY2D, GUCY2F, H2AC25, HYAL1, HYAL2, HYAL3, INO80, MAPK9, MC1R, MDM2, METAP1, METAP2, MFAP4, MME, MYC, N4BP1, NEDD4, NFATC4, NMT1, NMT2, NOC2L,
OPN4, PBK, PCP2, PDE6A, PDE6B, PDE6G, PIK3R1, PPEF1, PPID, PRKCA, PRKCQ, PTGS2, PTPRK, RCVRN, RGS9, RGS9BP, RHBDD1, RHNO1, RHO, RP1, RUVBL2, SAG, SIRT1, SLC24A1, STK11,
TMEM161A, TP53, TP53INP1, TP63, TP73, TRIAP1, TRPM1, USP28, USP47, XPC, YY1

Gene set: cellular response to light stimulus
Any process that results in a change in state or activity of a cell (in terms of movement, secretion, enzyme production, gene expression, etc.) as a result of a light stimulus, electromagnetic radiation of wavelengths classified as infrared, visible or ultraviolet light. (Gene Ontology, GO_0071482)
Link: http://amigo.geneontology.org/amigo/term/GO:0071482
